226 min post first-cleavage Ce
Caenorhabditis elegans, WormBase development annotations

The time period encompassing the 226th minute post first cleavage at 20 Centigrade with respect to Sulston's lineage tree.

Identifier: WBls:0000337
Parent terms: is a occurrent; is a C. elegans life stage occurring during gastrulation; part of gastrulating embryo Ce

Genes expressed at this stage: WBPaper00040986 (108):
- hlh-26 (Helix-loop-helix protein 26)
- attf-4 (AT hook-containing protein attf-4)
- die-1 (C2H2-type domain-containing protein)
- C50F7.5 (Basic proline-rich protein)
- nob-1 (Homeobox protein nob-1)
- swsn-7 (ARID domain-containing protein;SWI/SNF chromatin remodeling complex subunit swsn-7)
- B0310.2 (C2H2-type domain-containing protein;Putative zinc finger protein B0310.2)
- rad-54.L2 (Helicase ARIP4;Helicase ATP-binding domain-containing protein)
- gadr-1 (pseudo)
- moe-3 (CCCH-type zinc finger protein moe-3)
- zip-9 (BZIP domain-containing protein)
- nhr-2 (Nuclear hormone receptor family member nhr-2)
- tbx-35 (T-box transcription factor tbx-35)
- tbx-8 (T-box transcription factor tbx-8)
- sdz-38 (C2H2-type domain-containing protein)
- lin-26 (Transcription factor lin-26)
- lin-1 (ETS domain-containing protein)
- dsl-1 (Delta-like protein dsl-1)
- mir-57 (ncRNA)
- elt-1 (GATA-type domain-containing protein;Transcription factor elt-1)
- ceh-36 (Homeobox protein ceh-36)
- pax-3 (Paired box protein 3 homolog)
- elt-2 (Transcription factor elt-2)
- lsy-27 (Zinc finger protein lsy-27)
- mep-1 (MOG interacting and ectopic P-granules protein 1)
- mnm-2 (Zinc finger protein mnm-2)
- ceh-32 (Homeobox protein ceh-32)
- lin-32 (Protein lin-32)
- lin-39 (Homeobox protein lin-39)
- glp-1 (glp-1/Notch intracellular domain)
- cwn-1 (Protein Wnt-1)
- lir-2 (C2H2-type domain-containing protein)
- nhr-49 (NR LBD domain-containing protein;Nuclear hormone receptor family member nhr-49)
- lin-13 (Zinc finger protein lin-13)
- nhr-79 (Nuclear hormone receptor family member nhr-79;Nuclear receptor domain-containing protein)
- ceh-41 (Homeobox domain-containing protein)
- T22C8.3 (C2H2-type domain-containing protein)
- sup-37 (C2H2-type domain-containing protein)
- pal-1 (Homeobox protein pal-1)
- mml-1 (BHLH domain-containing protein;Protein WBSCR14 homolog)
- dmd-4 (Doublesex- and mab-3-related transcription factor dmd-4)
- pros-1 (Homeobox protein prospero homolog 1)
- myrf-2 (Myelin regulatory factor homolog 2, N-terminal)
- egl-27 (Egg-laying defective protein 27;GATA-type domain-containing protein)
- nhr-171 (Nuclear receptor domain-containing protein)
- nhr-23 (Nuclear hormone receptor family member nhr-23)
- F21D5.9 (C2H2-type domain-containing protein)
- R144.3 (C2H2-type domain-containing protein)
- alr-1 (Homeobox ARX homolog alr-1)
- mel-28 (Protein mel-28)
- dpl-1 (Transcription factor dpl-1)
- sdz-28 (BTB domain-containing protein)
- tbx-11 (Putative T-box protein 11)
- mab-5 (Homeobox protein mab-5)
- cdc-5L (Cell division cycle 5-like protein)
- tbx-9 (T-box transcription factor tbx-9)
- hlh-1 (Myoblast determination protein 1 homolog)
- tps-2 (Alpha,alpha-trehalose-phosphate synthase;Trehalose-6-phosphate phosphatase C-terminal domain-containing protein)
- tlp-1 (Zinc finger protein tlp-1)
- ceh-43 (Homeobox domain-containing protein;Homeobox protein ceh-43)
- tbx-38 (T-box protein 38)
- ges-1 (Gut esterase 1)
- pgp-3 (Multidrug resistance protein pgp-3)
- fkh-4 (Forkhead box protein fkh-4)
- nhr-25 (Nuclear hormone receptor family member nhr-25)
- mir-61 (ncRNA)
- saeg-2 (Suppressor of activated egl-4 protein 2)
- rbm-26 (C3H1-type domain-containing protein;RRM domain-containing protein)
- sma-9 (Transcription factor sma-9)
- isw-1 (Chromatin-remodeling complex ATPase chain isw-1)
- zip-8 (bZIP transcription factor 8)
- ref-1 (Regulator of fusion ref-1)
- ceh-16 (Homeobox protein engrailed-like ceh-16)
- cnd-1 (Neurogenic differentiation factor 1)
- elt-6 (Transcription factor elt-6)
- F16B12.6 (DUF7747 domain-containing protein)
- nhr-67 (Nuclear hormone receptor family member nhr-67)
- pgp-2 (ABC-type xenobiotic transporter)
- dpy-31 (Zinc metalloproteinase dpy-31)
- pbrm-1 (Bromo domain-containing protein;HMG box domain-containing protein)
- pha-4 (Defective pharyngeal development protein 4)
- nhr-68 (NR LBD domain-containing protein;Nuclear hormone receptor family member nhr-68)
- eor-1 (C2H2-type domain-containing protein;Zinc finger protein)
- vab-7 (Homeobox protein vab-7)
- hnd-1 (Hand transcription factor 1)
- his-72 (Histone H3.3 type 2)
- attf-2 (AT hook Transcription Factor family)
- lgmn-1 (legumain)
- egl-5 (Homeobox protein egl-5)
- nhr-69 (Nuclear hormone receptor family member nhr-69)
- ceh-27 (Homeobox domain-containing protein)
- hlh-16 (BHLH domain-containing protein)
- lin-11 (Protein lin-11)
- ref-2 (Zinc finger transcription factor ref-2)
- hmg-1.2 (High mobility group protein 1.2)
- dhhc-10 (Palmitoyltransferase)
- ceh-6 (Homeobox protein ceh-6)
- pes-1 (Forkhead box protein pes-1)
- C25D7.10 (TPT domain-containing protein)
- hlh-3 (Helix-loop-helix protein 3)
- eef-1A.1 (Elongation factor 1-alpha)
- unc-130 (Forkhead box protein unc-130)
- madf-10 (MADF domain-containing protein)
- ceh-21 (Homeobox protein ceh-21)
- nfyb-1 (Nuclear transcription factor Y subunit nfyb-1)
- nhr-57 (Nuclear hormone receptor family member nhr-57)
- tbx-37 (T-box protein 37)
- cep-1 (Transcription factor cep-1)
